calcium ion import
Homo sapiens, Harmonizome dataset GO Biological Process Annotations 2015

The directed movement of calcium ions into a cell or organelle. (Gene Ontology, GO_0070509)

Link: http://amigo.geneontology.org/amigo/term/GO:0070509
Set type: biological process

Genes (33):
- ATP2B4 (ATPase plasma membrane Ca2+ transporting 4)
- NALCN (sodium leak channel, non-selective)
- SMDT1 (single-pass membrane protein with aspartate rich tail 1)
- ATP2A2 (ATPase sarcoplasmic/endoplasmic reticulum Ca2+ transporting 2)
- CATSPER1 (cation channel sperm associated 1)
- TRPC4 (transient receptor potential cation channel subfamily C member 4)
- MICU1 (mitochondrial calcium uptake 1)
- CACNA1I (calcium voltage-gated channel subunit alpha1 I)
- GCK (glucokinase)
- CACNA1D (calcium voltage-gated channel subunit alpha1 D)
- CATSPER3 (cation channel sperm associated 3)
- CACNA1G (calcium voltage-gated channel subunit alpha1 G)
- CACNA1E (calcium voltage-gated channel subunit alpha1 E)
- CACNA1S (calcium voltage-gated channel subunit alpha1 S)
- SLC30A1 (solute carrier family 30 member 1)
- SLC8A1 (solute carrier family 8 member A1)
- SLC8A3 (solute carrier family 8 member A3)
- CATSPER2 (cation channel sperm associated 2)
- CACNB2 (calcium voltage-gated channel auxiliary subunit beta 2)
- MCUR1 (mitochondrial calcium uniporter regulator 1)
- CATSPER4 (cation channel sperm associated 4)
- MCU (mitochondrial calcium uniporter)
- CACNA1B (calcium voltage-gated channel subunit alpha1 B)
- CACNA1F (calcium voltage-gated channel subunit alpha1 F)
- TMEM266 (transmembrane protein 266)
- CACNA1A (calcium voltage-gated channel subunit alpha1 A)
- CASK (calcium/calmodulin dependent serine protein kinase)
- CACNA1H (calcium voltage-gated channel subunit alpha1 H)
- CASR (calcium sensing receptor)
- CACNA1C (calcium voltage-gated channel subunit alpha1 C)
- TRPV4 (transient receptor potential cation channel subfamily V member 4)
- ATP2A1 (ATPase sarcoplasmic/endoplasmic reticulum Ca2+ transporting 1)
- CDK5 (cyclin dependent kinase 5)
